GO term: elongation factor-2 kinase activity
Species: Macaca mulatta
Database: Gene Ontology annotations
Description: Catalysis of the reaction: ATP + [elongation factor 2] = ADP + [elongation factor 2] phosphate.
Identifier: GO:0004686
Synonyms: eEF-2 kinase activity
Parent terms: is a calcium/calmodulin-dependent protein kinase activity
Aspect: molecular function
Evidence codes: IBA biological aspect of ancestor; IEA electronic annotation

Genes annotated directly (1):
- EEF2K (eukaryotic elongation factor 2 kinase): enables, IEA; IBA
